# LINC01202

Organism: Homo sapiens
Source: Enrichr library lncHUB lncRNA Co-Expression
Set type: genes whose expression correlates most with the named gene across public RNA-seq samples
Resource: https://amp.pharm.mssm.edu/lnchub/

Genes (100):
- SCN8A (sodium voltage-gated channel alpha subunit 8)
- SLC17A7 (solute carrier family 17 member 7)
- C11orf87 (chromosome 11 open reading frame 87)
- GABRA4 (gamma-aminobutyric acid type A receptor subunit alpha4)
- SLC4A10 (solute carrier family 4 member 10)
- MCHR2 (melanin concentrating hormone receptor 2)
- CAMK2A (calcium/calmodulin dependent protein kinase II alpha)
- KIF5A (kinesin family member 5A)
- HIPK4 (homeodomain interacting protein kinase 4)
- CHD5 (chromodomain helicase DNA binding protein 5)
- FRMPD4 (FERM and PDZ domain containing 4)
- CREG2 (cellular repressor of E1A stimulated genes 2)
- AK5 (adenylate kinase 5)
- LGI1 (leucine rich glioma inactivated 1)
- PRKCG (protein kinase C gamma)
- GRIN2B (glutamate ionotropic receptor NMDA type subunit 2B)
- SLC12A5 (solute carrier family 12 member 5)
- CACNG8 (calcium voltage-gated channel auxiliary subunit gamma 8)
- IQSEC3 (IQ motif and Sec7 domain ArfGEF 3)
- PNMA8C (PNMA family member 8C)
- BSN (bassoon presynaptic cytomatrix protein)
- DLG4 (discs large MAGUK scaffold protein 4)
- ATP2B2 (ATPase plasma membrane Ca2+ transporting 2)
- KCNH5 (potassium voltage-gated channel subfamily H member 5)
- KCNV1 (potassium voltage-gated channel modifier subfamily V member 1)
- MAGEE1 (MAGE family member E1)
- TAFA1 (TAFA chemokine like family member 1)
- NPTXR (neuronal pentraxin receptor)
- NRN1L (neuritin 1 like)
- VSNL1 (visinin like 1)
- FBXL16 (F-box and leucine rich repeat protein 16)
- NAPB (NSF attachment protein beta)
- SLC13A4 (solute carrier family 13 member 4)
- PDE6A (phosphodiesterase 6A)
- SMIM43 (small integral membrane protein 43)
- ABCA4 (ATP binding cassette subfamily A member 4)
- SYN1 (synapsin I)
- GRIN1 (glutamate ionotropic receptor NMDA type subunit 1)
- SYT1 (synaptotagmin 1)
- PACSIN1 (protein kinase C and casein kinase substrate in neurons 1)
- CNKSR2 (connector enhancer of kinase suppressor of Ras 2)
- MAP1A (microtubule associated protein 1A)
- CAMKV (CaM kinase like vesicle associated)
- GRM2 (glutamate metabotropic receptor 2)
- HTR5A (5-hydroxytryptamine receptor 5A)
- CCK (cholecystokinin)
- RAB3A (RAB3A, member RAS oncogene family)
- SV2B (synaptic vesicle glycoprotein 2B)
- DNM1 (dynamin 1)
- KCNS2 (potassium voltage-gated channel modifier subfamily S member 2)
- TRPM3 (transient receptor potential cation channel subfamily M member 3)
- SNCB (synuclein beta)
- MYT1L (myelin transcription factor 1 like)
- NEUROD6 (neuronal differentiation 6)
- CHN1 (chimerin 1)
- HPCAL4 (hippocalcin like 4)
- RFPL1 (ret finger protein like 1)
- SCN2B (sodium voltage-gated channel beta subunit 2)
- PTPN5 (protein tyrosine phosphatase non-receptor type 5)
- GPR61 (G protein-coupled receptor 61)
- CALM3 (calmodulin 3)
- SULT4A1 (sulfotransferase family 4A member 1)
- STX1B (syntaxin 1B)
- HTR2C (5-hydroxytryptamine receptor 2C)
- RBFOX1 (RNA binding fox-1 homolog 1)
- GRP (gastrin releasing peptide)
- ERC2 (ELKS/RAB6-interacting/CAST family member 2)
- CELF5 (CUGBP Elav-like family member 5)
- CA11 (carbonic anhydrase 11 (inactive))
- KCNA2 (potassium voltage-gated channel subfamily A member 2)
- ENC1 (ectodermal-neural cortex 1)
- RGS7BP (regulator of G protein signaling 7 binding protein)
- KCNJ4 (potassium inwardly rectifying channel subfamily J member 4)
- HTR2A (5-hydroxytryptamine receptor 2A)
- SLC6A7 (solute carrier family 6 member 7)
- NCDN (neurochondrin)
- ADAM11 (ADAM metallopeptidase domain 11)
- DIRAS2 (DIRAS family GTPase 2)
- PRKAR1B (protein kinase cAMP-dependent type I regulatory subunit beta)
- GNB3 (G protein subunit beta 3)
- NRGN (neurogranin)
- CYP46A1 (cytochrome P450 family 46 subfamily A member 1)
- GABRA1 (gamma-aminobutyric acid type A receptor subunit alpha1)
- SCN2A (sodium voltage-gated channel alpha subunit 2)
- PRRT2 (proline rich transmembrane protein 2)
- PHYHIP (phytanoyl-CoA 2-hydroxylase interacting protein)
- GNG3 (G protein subunit gamma 3)
- OR14I1 (olfactory receptor family 14 subfamily I member 1)
- CACNG3 (calcium voltage-gated channel auxiliary subunit gamma 3)
- AMELY (amelogenin Y-linked)
- SNAP25 (synaptosome associated protein 25)
- PHF24 (PHD finger protein 24)
- KIAA0513 (KIAA0513)
- DDN (dendrin)
- TBR1 (T-box brain transcription factor 1)
- SYT16 (synaptotagmin 16)
- SYN2 (synapsin II)
- DNAJC6 (DnaJ heat shock protein family (Hsp40) member C6)
- GABRG2 (gamma-aminobutyric acid type A receptor subunit gamma2)
- RD3 (RD3 regulator of GUCY2D)
